# peroxisome morphology variant

Organism: Caenorhabditis elegans
Source: WormBase phenotype annotations

The morphological appearance of peroxisomes is variant compared to control animals.

Genes whose perturbation gives this phenotype (2):
- ctl-2 (Peroxisomal catalase 1): (allele) WBPaper00006515
- prx-12 (Peroxisome assembly protein 12): (RNAi) WBPaper00005418

Identifier: WBPhenotype:0001263
Parent terms: is a cell component morphology variant
